Acinar Cells
Homo sapiens, Enrichr library PanglaoDB Augmented 2021

Set type: marker genes of a cell type
Resource: https://panglaodb.se/

Genes (124):
A1CF, AADAC, ACE2, ADH1C, AGR3, AKR1C3, ALDOB, AMY2B, ANGPTL4, ANPEP, ANXA4, APOBEC1, AQP12A, CASR, CCL15-CCL14, CEACAM6, CEACAM7, CEL, CELA1, CELA2A, CELA3A, CELA3B, CFB, CFTR, CLDN2,
CLPS, CLRN3, CPA1, CPA2, CPB1, CTRB1, CTRB2, CTRC, CTSE, CXCL17, CYP2C18, DEFB1, DUOX2, DUOXA2, ELF3, EPS8L3, FABP1, FAM3B, FAM3D, FUT3, FUT6, GC, GCG, GDF15, GIPC2,
GJB1, GPX2, GSTA1, GSTA2, GUCA2A, GUCA2B, HGD, HMGCS2, HNF1A, HNF4A, INS, KCNK16, KLK1, LCN2, LGALS2, LGALS4, LYZ, MEP1A, MOGAT2, MS4A8, MUC1, MUC13, MUC17, NHERF4, NR0B2,
NR1H4, OLFM4, OR2I1, OTC, PDZK1IP1, PHGR1, PIGR, PLA2G1B, PNLIP, PNLIPRP1, PNLIPRP2, PPP1R14D, PRR15L, PRSS1, PRSS2, PRSS3, PRSS3P2, PTF1A, RARRES2, RBPJL, REG1A, REG1B, REG1CP, REG3A, REG3G,
RNASE1, RNF186, SERPINA1, SERPINA3, SERPINA4, SLC13A2, SLC17A4, SLC2A2, SLC39A5, SLC44A4, SLC5A1, SPINK1, SYCN, TFF3, TM4SF4, TM4SF5, TMPRSS2, TRIM15, TRIM31, TSPAN8, UBD, UCN3, UGT2A3, ZG16
